Relations of Homo sapiens TBC1D10C in curated interaction databases, through Pathway Commons

TBC1D10C interacts with APP (BioGRID) [PMID 21832049]; BTRC (BioGRID) [PMID 36199071]; CHST4 (HPRD) [PMID 17230191]; CUL4A (BioGRID) [PMID 32235678]; DOT1L (BioGRID) [PMID 35850772]; HOXA1 (IntAct/BioGRID) [PMID 25416956, 32296183]; KLHL12 (IntAct/BioGRID) [PMID 25416956, 32296183]; KRTAP13-1 (BioGRID) [PMID 25416956]; KRTAP5-9 (IntAct/BioGRID) [PMID 25416956]; METTL3 (IntAct/BioGRID) [PMID 29507755]; NOTCH2NLA (IntAct/BioGRID) [PMID 25416956]; PPP3CB (IntAct/DIP) [PMID 17230191]; RIGI (BioGRID) [PMID 32513696]; SHANK1 (IntAct) [PMID 29144123, 30126976].